Organism: Homo sapiens
Source: CellMarker 2.0
Tissue: Epithelium
Condition: normal

Marker genes (12):
- SPRY1 (sprouty RTK signaling antagonist 1): experiment (PMID 33406409)
- APOE (apolipoprotein E): experiment (PMID 33406409)
- GFRA3 (GDNF family receptor alpha 3): experiment (PMID 33406409)
- BCAN (brevican): experiment (PMID 33406409)
- FGL2 (fibrinogen like 2): experiment (PMID 33406409)
- CCN2 (cellular communication network factor 2): reported as CTGF; experiment (PMID 33406409)
- ENTPD2 (ectonucleoside triphosphate diphosphohydrolase 2): experiment (PMID 33406409)
- RXRG (retinoid X receptor gamma): experiment (PMID 33406409)
- LAMP5 (lysosome associated membrane protein 5): experiment (PMID 33406409)
- HMGA2 (high mobility group AT-hook 2): experiment (PMID 33406409)
- PHOX2B (paired like homeobox 2B): experiment (PMID 33406409)
- ZFP36 (ZFP36 zinc finger CCCH-type): experiment (PMID 33406409)

Cell type: Glial cell, Epithelium
Cell Ontology: CL:0000125
Papers: Spatiotemporal analysis of human intestinal development at single-cell resolution. Cell 2021 (PMID 33406409)
